Organism: Homo sapiens
Source: Enrichr library HMDB Metabolites
Set type: enzymes and proteins linked to a metabolite
Resource: http://www.hmdb.ca/downloads

Genes (24):
UGT1A7, UGT2B17, UGT1A10, UGT1A4, UGT1A8, ABCC2, HMOX1, UGT2B11, UGT1A1, UGT1A9, UGT2A1, AFP, ALB, BLVRA, UGT2B4, BLVRB, UGT1A6, SLCO1B1, UGT1A3, UGT2A3, UGT2B10, UGT2B28, UGT2B15, UGT1A5

Gene set: Bilirubin (HMDB00054)
